Factor: Pcgf1 (polycomb group ring finger 1)
Organism: Mus musculus
Source: ChIP-Atlas target genes
Method: ChIP-seq peaks within 1 kb of the transcription start site, averaged over public experiments; at most 1,000 genes are listed

Genes ranked by mean peak score (1000):
Asmt, Sspn, Oasl1, Sdhaf2, Cpsf7, Ppp2r5a, Klrg2, Ephb1, Klhl36, Dock3, Smarcc2, Unc5a, Arid5a, Tbx21, Slc45a3, Syne2, Tnrc6c, Sgce, Peg10, Marchf3, Slc25a30, Ubash3b, Nrarp, Caskin1, Tob1,
Nrbp2, Stk32c, Igdcc3, Reln, Scube1, Fam43b, Sfi1, Rhbdl3, Cuedc1, Adgra2, Ascl2, Foxi3, Socs2, H2-Q9, H2-Q7, Pgap6, Plk5, Sema3f, Tlcd4, Neurog1, Kctd12, Man1c1, Misp3, Zfp469, Fhdc1,
Tpbgl, 1110032F04Rik, Wnt9a, Cbfa2t3, Tbc1d9, Dpf3, Sema7a, Nefl, Dusp5, Timp2, Gbx1, Llgl1, Wnt9b, Ltc4s, Nefh, Ap1b1, Wnk2, Gfod1, Plxnd1, Ttc9, Axin2, H2-T7, Wnt7a, Stac2, Dlgap4,
Ulk2, Ret, Wnt5b, Dnmt3b, Elavl3, Klf14, Atp1b2, Cplx2, Tmem243, Ppm1e, Stard10, Kcnj12, Fignl2, Lemd1, Prrt4, Scn5a, Vav3, Ankrd34b, Rai1, Ptpn9, Mad2l2, Cdkn2c, Kcnk12, Specc1, Lats2,
Etv6, Cers2, Anxa9, Cavin1, Calm1, Dennd5b, Celsr2, Etnk2, Igsf11, Trim62, Trpc1, H2-T13, Igfbpl1, Gmcl1, Draxin, Nkd1, Oprd1, Vegfa, Zbtb46, Dynll2, Col5a1, Mmp17, Epb41l3, Hcn4, Eva1c,
Pygo1, Lrrc10b, Coro2a, Znrf1, Wnt4, Gipc2, Sowaha, Parp12, Espn, Lrig1, Cacna1h, Nxn, Trnp1, Nes, Mpp3, Map3k6, Ppp1r16b, Rassf5, Dact1, Ssh2, Cnpy1, Bltp2, Cxcl12, Shb, Smagp,
Pik3c2b, Ptprj, Stx11, Crmp1, Kcnc4, Rtn4rl1, Neurl1b, Sez6, Nfix, Asic1, B4galnt1, Lingo1, Trim47, Cdr2l, Syne3, Gpbp1, C2cd2l, Sgk3, Cacna1b, Nacc2, Dipk1c, Abtb2, Tmem74b, Pi4k2b, Adamts17,
Ank1, Pcnx1, Sned1, Smo, Prok2, Atp8b1, Tmem131l, Chst1, Cabp1, Arhgap31, Vgll4, Tgfa, Glis1, Fam53b, Irf5, Cdh4, Kcnq2, Zfyve9, Rnf130, Notch2, Gprc5c, Mgat5b, Rgs10, Cmtm8, Foxj2,
Prickle1, Iffo2, Ddhd2, Galnt10, Begain, Map6, Igfbp4, Cited4, Gnal, Cnih2, Pard6g, Vash1, Nptxr, Podn, Prph, Ppm1l, Cacng4, Dnm1, Col13a1, Zdhhc2, Ltk, Cacna2d2, Epb41, Doc2b, Tafa5,
Frmd6, Adcy9, Neurog2, Stat5b, Sdc3, Il17ra, Tgfbr3, Tnfrsf19, Erbb2, Fam171a2, Fam53a, Mfsd6, Fam181b, Slc25a10, Notch1, Fmnl1, Spns2, Nt5c2, Chst8, Frat2, Ptpru, Cacna1g, Adamts1, Phc2, Rapgefl1,
Npr1, Fgf18, Ngfr, Mmp15, Lrrn2, Errfi1, Bhlha9, H2-K1, Nppc, Ndrg4, Dlgap3, Cpne2, C1ql1, Mtcl2, Nptx1, Limch1, Osbpl6, Bean1, Gm13290, Gm13289, Gm13285, Fzd2, Parp6, Capn2, Ube2j1,
Slc22a23, Adcy5, Foxo6, Iqgap2, Ube2ql1, Cabp7, Scube2, Insyn1, Sdk2, Itpka, Arhgap26, Simc1, Gpr157, Tigd5, Eef1d, Notum, Rtn4r, Gab1, Unc5b, Galnt16, Atxn1, Efcc1, Satb1, Zbtb7c, Nos2,
Tbx18, Tprn, Bcan, Sema5b, Mdga1, Ca2, Map3k3, Fgf3, Tmem132b, Hcn2, Dab1, Foxp4, Pitpnm3, Nrbp1, Gkap1, Bmp7, Adamts8, Pag1, Cdh22, Zbtb4, Csrnp2, Pdzd2, Slc6a17, Sorcs2, Prex1,
Lmo2, Nbl1, Efna2, D430041D05Rik, 2810459M11Rik, Oaf, Tbc1d30, Rap1gap2, Rflnb, Erdr1x, Lhx2, Rab6b, Aldh1a2, Ltbp1, Rassf10, Crlf3, Sema6b, Nin, Ptbp3, Sptb, Enho, Cdv3, Ina, Flt4, Jak1,
Clcf1, Spats2l, Jak2, Cdk14, Clmp, Nherf1, H2-L, H2-D1, Vangl1, Usp43, Clstn1, Map3k5, Hspa1a, Htra4, Siah2, Hspa1l, Lypd6b, Ptprt, Faah, Frat1, Camk2n1, Zfta, Ryr2, Mixl1, Micall1,
Gcgr, C130074G19Rik, Clip2, Atg16l2, Prtg, Il6ra, Shank3, Bnc1, Shisal1, Socs5, Enox1, C2cd4c, Cdk5r1, Abhd15, Nos1ap, Pm20d2, Snap91, Smox, Nat8l, Podxl, Gata5, Kbtbd8, Irf1, Enpp4, Ccno,
Rpl36al, Mgat2, Gas1, Nrg2, Scn1b, BC034090, Tbc1d1, Mn1, Synm, Tcf15, Sgms2, Nop14, Grk4, Adamts2, Sptan1, Boc, Rnf157, Hoxb9, Gas6, Ttc7, Dbn1, Apba2, Tc2n, Gpc1, Dab2ip,
Cpm, Acot6, Ccdc142, Flt1, Trmt9b, Dnaja4, Slc27a2, Gsc2, Emilin3, Ksr1, Ppp1r3e, Slc26a4, Adra1d, Mocos, Sfmbt1, Pde5a, Slc16a9, Rassf2, Phldb1, Elf4, Pde8b, Myrip, Plcl1, Sptbn2, Serinc2,
Rbm47, Cerk, Tmem163, Camsap2, Slc22a15, Dtnbp1, Cyfip2, Tmem62, Tbc1d12, Shisa8, Nav2, Fgfbp3, Ddhd1, Il17rd, Agtpbp1, Nog, Tlcd3a, Asap2, Rgs7bp, Hs3st3a1, Gm13889, Ccsap, Asap1, Stox2, Slc35f2,
Rnf19a, Rhbdf1, Pth1r, Pcgf5, Raver2, Sox18, Fam117a, C2cd4a, 4933428G20Rik, Plcb1, Shisa6, Kcnk3, Npas2, Esyt3, Bspry, Mafa, Eml5, Rerg, Ube2d1, Snx9, Dnaaf2, Lonrf2, Fbxl16, Disc1, Sypl2,
Chst15, Arhgap20, Fjx1, Nptx2, Rgma, Hspa1b, Ccnjl, Sox13, Tmcc3, Kdm2b, Kcnj4, Dtx4, Dmrt1, Wscd1, Tet3, E2f7, Kcng2, Grm4, Magi1, Hipk3, Anks1b, Tax1bp1, Ccnyl1, Lpgat1, Cdx1,
Sertad4, Krit1, Ankib1, Ptprn2, Letmd1, Dipk2a, Cep85l, Ncs1, Ss18, Mfhas1, Foxe3, Atoh8, Naf1, Gab2, Crip2, Slc30a10, Fgfr2, Abcb10, Ovol1, Hcrtr1, Foxp1, Camsap3, Relt, Insm2, Fyn,
Fgd5, Trpc3, Rgl1, Slc41a2, Hunk, Ca7, Nfil3, Adam10, Fstl4, Lmo1, Pllp, Clcn4, Kcnh3, Dusp2, Rac3, Ing1, Ascl1, Spsb4, Fibcd1, Phlda3, Pde8a, Glipr2, Lrp8, Wipf1, Ski,
Crtap, Ikzf3, Camkk1, Tdrd5, Efnb2, Sh2d5, Efhd2, Rab15, Med13l, Isl1, Man1a, Plxnc1, Dock8, Prelid3a, Rtn1, Ankrd33b, Gadd45g, Zfp36l2, Ier5, Grb10, Gpc5, Kbtbd13, Hid1, Tmem178, Coch,
Six5, Foxd1, Tcf7l1, Exoc6b, Fgfrl1, Dlk2, Cnnm1, Elfn2, Zfp12, Tbc1d8, Cobll1, Vezf1, Dusp8, Trim65, H2-Q10, Nkx2-4, Cd24a, Prkca, Gucy2e, Clip1, Pierce2, Ccpg1, Zfyve28, Slc22a21, Glis3,
Ermp1, Efemp2, Drd5, Pde3b, Metrnl, Srsf7, Fmnl2, Rhobtb1, A930033H14Rik, Mgll, Tmem229b, Hipk2, Septin9, Prmt8, D930020B18Rik, Slc27a4, Plxna4, Cachd1, Nol4l, Galnt7, Tent5c, Sertad2, Gpr25, Ak5, Acot7,
Zswim6, Zbtb16, Lama1, Shc2, Col27a1, Grid1, Klhl23, Otud1, Kcnk13, Nxph4, Trim2, Hr, Slc16a1, Gpr137b, Abhd17c, Plcg2, Klhl21, Spon1, Ikzf1, Prima1, Crhr1, Npnt, Atp2b1, Vezt, Fgd6,
Cdkn2a, Stk10, Mtfr1l, Itpripl2, Prkag2, St3gal5, Rnf187, Syt12, Stk38l, Sphk1, Cebpa, Vps26a, Tlx2, Tcf12, Tspan18, Lrp5, Arl4c, Zhx1, Sfrp5, Hspa2, Ramp2, Aggf1, Galnt9, Pde3a, Macir,
Htr1d, Macroh2a1, Msi1, Adarb1, Eef2k, Parp8, Trim36, Cnr1, Cfap99, Peli2, Acan, Bbln, Sgpp1, Ctdspl, Zcrb1, Ppp4r4, Pphln1, Kcnma1, Ptprm, Sh3rf3, Gpr176, Cdk5r2, Sema6d, Nab1, N4bp2l1,
C2cd4b, Mgat4b, Dok1, Snrk, Map3k21, Hdac7, Runx3, Col4a2, Col4a1, Myo1b, Cyp2u1, Slc4a11, Aqp5, Crtc3, Ntn4, Gsg1l, Sipa1l1, Msl1, Hsdl1, Dnaaf1, Slco4a1, Rab34, Eeig2, Fam89a, Man2a1,
Cyth1, Inf2, Tent5a, Lrrc75b, Fam131b, Ccdc3, Frmd4a, Edem1, Abtb3, Endod1, Pwwp2b, Gclc, Rasgef1a, Neto2, Pkd1, Peg12, B3glct, Plekhg1, Hdgfl3, Tmem158, Fa2h, Cbx2, Ptpdc1, Ppm1h, Septin8,
Gch1, Fbn2, Erbb4, Gjd3, Fam20c, Zxdc, Tmem44, Mycl, Scrt2, Rasa2, Ap3b2, Ly6h, Perp, Myb, Cacna1a, Gjb2, Coro6, Bicdl1, Ube2g1, Lgr6, Urgcp, Obsl1, Pld2, Gxylt2, Cpd,
Ptpre, Ago4, Slc9a2, Slc66a1, Akr7a5, Prkar2b, Atp11a, Hhex, Fam78a, Pcgf1, Mapkapk2, Frrs1l, Bcr, Adamts3, Trank1, Phlpp1, Entrep2, Colgalt2, Usp25, Plekhd1, Rfwd3, Htr6, Gng4, H60b, Col23a1,
Vopp1, Ppp1r9b, Ndrg1, Srpk2, Tmem271rt, Cygb, Rab11fip4, Trak1, Tmtc1, Ppp1r26, Fryl, Bmp1, Trim7, Loxl3, Tmem181a, Elovl7, Mrc2, Aebp1, Lpar3, Ntrk1, Atp10a, Jakmip3, Vps37d, Serpine2, Plk3,
Ndrg3, Itga9, Slc27a3, Tmie, Faxc, Als2cl, Itgb5, Olig1, B4galt4, Nr4a2, Ugp2, Aldh1a3, Met, Cdc50b, Pak6, Asic2, Gnai1, Acadl, A930018P22Rik, Klhdc8a, Jdp2, Gabrb3, Igsf3, Hps3, Vmn2r4,
Prr35, Prkce, Paip1, Hs3st6, Tnfrsf21, Malt1, Adamtsl3, Kcnk6, Grm6, Tead4, Tmcc2, Setbp1, Klc3, Fnbp1, Slc6a16, Lrrc1, Hs6st3, Slc29a4, Zfp978, Slc6a20a, Ntn1, Fam78b, Zfp277, Sobp, Pxdc1,
Homer2, Dock4, Gm2237, Unc5c, Card10, Slc6a1, Npr2, Cnih3, Tiparp, Jag2, Gfra4, Zfp385b, Dnajc3, Aplp2, Kctd8, Cd47, Bend7, She, Mapt, Hhipl1, Cecr2, Amotl2, Ppp3cc, Ddah1, Pkdcc,
H3f3b, Chrna4, Abca2, Eml1, Agpat3, Zbtb18, Lgr4, Garem2, 3110082J24Rik, Twist2, Slc16a10, Rgs9bp, Col8a2, Emilin2, Zdhhc14, Tada1, Zfhx3, Pip4k2a, Kctd15, Gpat3, Man2a2, Igfbp3, Kl, Piezo1, Tdrd7,
Apbb2, Lrrc38, Lad1, Amfr, Fgf12, Nkx3-1, Zbtb40, Bhlhe23, Ier5l, P3h1, AU022252, Lrrc73, Acvr2b, Gcnt4, Sh3bp5, Kank4, Syde2, Cenpv, Clic6, Lyn, Dlx3, Sirpa, Heg1, Fgfr1, Zbtb38,
Pfkfb3, Reep1, Asph, Rspo1, Ptpn13, Slc12a4, Ptpn3, Ctnnd2, Ptpn5, Ppara, Colgalt1, Zfp467, Grik4, Ampd3, Vwa2, Kif5c, Mast4, Efhd1, Prkcz, Tppp, Megf6, Mex3d, Stim1, Hrh1, Sncb
